Organism: Caenorhabditis elegans
Source: Gene Ontology annotations
Aspect: molecular function
Evidence codes: IBA biological aspect of ancestor; IEA electronic annotation

Genes annotated directly (1):
- F26H9.5 (putative phosphoserine aminotransferase): enables, IEA; IBA

GO term: O-phospho-L-serine:2-oxoglutarate transaminase activity
Catalysis of the reaction: O-phospho-L-serine + 2-oxoglutarate = 3-phosphonooxypyruvate + L-glutamate.
Identifier: GO:0004648
Synonyms: O-phospho-L-serine:2-oxoglutarate aminotransferase activity
Parent terms: is a transaminase activity
